GO term: ubiquitin-like protein transferase activity
Species: Schizosaccharomyces pombe
Database: Gene Ontology annotations
Description: Catalysis of the transfer of a ubiquitin-like from one protein to another via the reaction X-ULP + Y = Y-ULP + X, where both X-ULP and Y-ULP are covalent linkages. ULP represents a ubiquitin-like protein.
Identifier: GO:0019787
Synonyms: small conjugating protein transferase activity
Parent terms: is a aminoacyltransferase activity; is a catalytic activity, acting on a protein
Child terms with annotated genes: ubiquitin-protein transferase activity (82); Atg12 transferase activity (1); NEDD8 transferase activity (2); SUMO transferase activity (4); ubiquitin-like protein conjugating enzyme activity (17); ubiquitin-like protein ligase activity (79)
Aspect: molecular function
Evidence codes: IEA electronic annotation

Genes annotated directly (3):
- atg10 (autophagy C terminal domain family protein): enables, IEA
- atg3 (autophagy-associated protein Atg3): enables, IEA
- ubc12 (NEDD8-conjugating enzyme Ubc12): enables, IEA

Further genes annotated to more specific terms (93):
- apc10 (anaphase-promoting complex substrate recognition subunit Apc10)
- apc11 (anaphase-promoting complex ubiquitin -protein ligase E3 subunit Apc11)
- asr1 (ubiquitin-protein ligase E3 Asr1)
- atg12 (autophagy-associated ubiquitin-like modifier Atg12)
- atg16 (protein Atg16)
- atg5 (autophagy-associated protein Atg5)
- bop1 (ubiquitin-protein ligase E3)
- brl1 (histone H2B-K119 ubiquitin ligase complex (HULC) subunit, ubiquitin-protein ligase E3 Brl1)
- brl2 (histone H2B-K119 ubiquitin ligase complex (HULC) subunit, ubiquitin-protein ligase E3 Brl2)
- cps3 (zinc finger protein Cps3)
- cwf24 (zf-C3HC4 domain-containing and GCN5-like protein cwf24)
- cyp8 (cyclophilin family peptidyl-prolyl cis-trans isomerase Cyp8)
- dbl4 (ubiquitin-protein ligase)
- dbl5 (ubiquitin-protein ligase E3 Dbl5)
- dcn1 (neddylation protein Dcn1)
- dma1 (mitotic spindle checkpoint ubiquitin ligase Dma1)
- doa10 (ubiquitin ligase Doa10)
- dsc1 (ubiquitin-protein ligase E3)
- dsc2 (Dsc E3 ligase complex subunit Dsc2)
- gid2 (ubiquitin-protein ligase E3)
- gid9 (ubiquitin ligase complex subunit)
- hel2 (ubiquitin-protein ligase E3)
- hop1 (synaptonemal complex-associated protein hop1)
- hrd1 (synviolin family ubiquitin-protein ligase Hrd1)
- hul5 (ubiquitin-protein ligase E3)
- hus5 (small ubiquitin-like modifier-conjugating enzyme Hus5)
- ipa1 (mRNA processing protein)
- irc20 (ATP-dependent DNA helicase)
- itt1 (ubiquitin-protein ligase E3)
- meu34 (ubiquitin-protein ligase E3 Meu34)
- mlo2 (ubiquitin protein ligase E3 component mlo2)
- mms2 (ubiquitin-conjugating enzyme Mms2)
- mot2 (CCR4-Not complex subunit Mot2)
- mpe1 (RBBP6 family ubiquitin-protein ligase E3)
- mug30 (ubiquitin-protein ligase E3)
- nse1 (Smc5-6 complex ubiquitin-protein ligase E3 subunit Nse1)
- nse2 (Smc5-6 complex non-SMC SUMO ligase subunit Nse2)
- pas4 (peroxin pas4)
- pep3 (ubiquitin-protein ligase E3)
- pex12 (ubiquitin-protein ligase E3)
- pib1 (ubiquitin-protein ligase E/phosphatidylinositol(3)-phosphate binding protein)
- pli1 (SUMO E3 ligase Pli1)
- pmh1 (transcription factor TFIIK complex ubiquitin-protein ligase E3 subunit, Pmh1)
- pqr1 (ubiquitin-protein ligase E3)
- prp19 (E3 ubiquitin-protein ligase PRP19)
- ptr1 (E3 ubiquitin-protein ligase)
- pub1 (HECT-type ubiquitin-protein ligase E3 Pub1)
- pub2 (HECT-type ubiquitin-protein ligase E3 Pub2)
- pub3 (HECT-type ubiquitin-protein ligase Pub3)
- rad8 (ATP-dependent chromatin remodeller/ubiquitin-protein ligase E3 Rad8)
- rbx1 (SCF ubiquitin ligase complex subunit Rbx1)
- rfp1 (SUMO-targeted ubiquitin-protein ligase subunit Rfp1)
- rhp16 (ATP-dependent helicase)
- rhp18 (postreplication repair E3 ubiquitin-protein ligase)
- rhp6 (ubiquitin-conjugating enzyme E2 2)
- rkr1 (ubiquitin-protein ligase E3)
- rnf10 (ubiquitin-protein ligase E3)
- rnf13 (RING finger protein)
- rnf170 (ubiquitin-protein ligase E3)
- rrp1 (ATP-dependent DNA helicase)
- rrp2 (DNA translocase/ SUMO-targeted ubiquitin ligase E3)
- san1 (RING finger protein)
- sea3 (SEA complex subunit Sea3)
- sea4 (GATOR2-SEACAT complex ubiquitin-protein ligase E3 subunit Sea4)
- slx8 (SUMO-targeted ubiquitin-protein ligase E3 Slx8)
- snt2 (Lid2 complex PHD finger subunit Snt2)
- SPOM_SPAC12B10.01C (ubiquitin-protein ligase E3)
- SPOM_SPAC16A10.03C (Pep5/Vps11-like zinc finger domain-containing protein)
- SPOM_SPAC16E8.13 (ubiquitin-protein ligase E3)
- SPOM_SPAC2F3.16 (ubiquitin-protein ligase E3)
- SPOM_SPBC14F5.10C (ubiquitin-protein ligase E3)
- SPOM_SPBC15C4.06C (ubiquitin-protein ligase E3)
- SPOM_SPBC25B2.03 (zf-C3HC4 type zinc finger)
- SPOM_SPBC32F12.07C (MARCH family ubiquitin-protein ligase E3)
- SPOM_SPBP4H10.07 (ubiquitin-protein ligase E3)
- SPOM_SPCC1739.01 (zf-CCCH type zinc finger protein)
- SPOM_SPCC4G3.12C (ubiquitin-protein ligase E3)
- sst4 (ESCRT 0 complex subunit sst4)
- uba2 (SUMO E1-like activator enzyme Uba2)
- ubc1 (ubiquitin conjugating enzyme Ubc1)
- ubc11 (ubiquitin-conjugating enzyme E2-C Ubc11)
- ubc13 (ubiquitin-conjugating enzyme Ubc13)
- ubc14 (ubiquitin conjugating enzyme Ubc14)
- ubc15 (ubiquitin-conjugating enzyme Ubc15)
- ubc16 (ubiquitin conjugating enzyme Ubc16)
- ubc4 (ubiquitin-conjugating enzyme Ubc4)
- ubc6 (ubiquitin conjugating enzyme Ubc6)
- ubc7 (ubiquitin-conjugating enzyme Ubc7)
- ubc8 (ubiquitin conjugating enzyme Ubc8)
- ubr1 (N-end-recognizing protein, UBR ubiquitin-protein ligase E3 Ubr1)
- ubr11 (ubiquitin-protein ligase E3 Ubr11)
- ufd2 (ubiquitin-protein ligase E4)
- vps11 (HOPs complex subunit Pep5/Vps11)
